DPS1
Saccharomyces cerevisiae, YeastEnrichr library PPI Hubs BioGRID 2018

Set type: interaction partners of the named gene

Genes (56):
- AKL1 (serine/threonine protein kinase AKL1)
- BFR1 (Bfr1p)
- DHH1 (DExD/H-box ATP-dependent RNA helicase DHH1)
- ESP1 (separase)
- HOG1 (mitogen-activated protein kinase HOG1)
- HSP104 (chaperone ATPase HSP104)
- HSP82 (Hsp90 family chaperone HSP82)
- IPL1 (aurora kinase)
- IRC20 (E3 ubiquitin-protein ligase IRC20)
- KAP104 (Kap104p)
- MMS22 (Mms22p)
- NOP53 (Nop53p)
- NPR1 (serine/threonine protein kinase NPR1)
- PKP2 (protein kinase PKP2)
- PMP1 (proteolipid ATPase)
- PRP40 (snoRNA-splicing protein PRP40)
- PRP6 (U4/U6-U5 snRNP complex subunit PRP6)
- PSA1 (mannose-1-phosphate guanylyltransferase)
- RPL18A (60S ribosomal protein eL18 RPL18A)
- RPN1 (proteasome regulatory particle base subunit RPN1)
- RPN10 (proteasome regulatory particle base subunit RPN10)
- RPN11 (proteasome regulatory particle lid subunit RPN11)
- RPT5 (proteasome regulatory particle base subunit RPT5)
- SAM50 (SAM complex subunit SAM50)
- SAW1 (DNA-binding protein SAW1)
- SBP1 (Sbp1p)
- SET2 (histone methyltransferase SET2)
- SET4 (Set4p)
- SKY1 (serine/threonine protein kinase SKY1)
- SLA1 (cytoskeletal protein-binding protein SLA1)
- SPS1 (putative serine/threonine protein kinase SPS1)
- SSB1 (Hsp70 family ATPase SSB1)
- SSB2 (Hsp70 family ATPase SSB2)
- tD(GUC)Q (tRNA-Asp)
- TOM1 (E3 ubiquitin-protein ligase TOM1)
- TPK1 (cAMP-dependent protein kinase catalytic subunit TPK1)
- UBC
- UBP3 (mRNA-binding ubiquitin-specific protease UBP3)
- URA2 (bifunctional carbamoylphosphate synthetase/aspartate transcarbamylase)
- VAM6 (Vam6p)
- YNCB0016W (tRNA-Asp)
- YNCD0012W (tRNA-Asp)
- YNCG0021W (tRNA-Asp)
- YNCG0023C (tRNA-Asp)
- YNCI0008C (tRNA-Asp)
- YNCI0010C (tRNA-Asp)
- YNCJ0006W (tRNA-Asp)
- YNCJ0012W (tRNA-Asp)
- YNCJ0013C (tRNA-Asp)
- YNCJ0026W (tRNA-Asp)
- YNCK0018C (tRNA-Asp)
- YNCL0008W (tRNA-Asp)
- YNCL0040W (tRNA-Asp)
- YNCM0024W (tRNA-Asp)
- YNCN0008C (tRNA-Asp)
- YNCO0019W (tRNA-Asp)
